Transcription factor: Tbx21 (T-box 21) (part 3 of 4)
Species: Mus musculus
Database: UniBind robust binding sites
Method: ChIP-seq peaks with a well-placed motif match, within 1000 bases of a transcription start site; from most of the collection's experiments

Genes with a site, most supported first, continued:
Tctn3 Entpd1 Ccnj Zfp518a Mir8092 Tll2 Tm9sf3 Lcor Arhgap19 Frat2 Gm46644 Pgam1 Zdhhc16 Exosc1 Mms19 Ubtd1 Hoga1 Pi4k2a Marveld1 Zfyve27 R3hcc1l Hps1 Gm16244 Cnnm1 Gm47936
Got1 Entpd7 Cutc Cox15 Dnmbp Erlin1 Chuk Bloc1s2 Scd1 Sec31b Slf2 Mrpl43 Twnk Lzts2 Sfxn3 Pdzd7 Kazald1 Btrc ENSMUSG00000114673 Poll Dpcd Fbxw4 Npm3 Gm15491 Oga
Kcnip2 Armh3 4930505N22Rik Hps6 Pprc1 Nolc1 Pitx3 Nfkb2 4833438C02Rik Fbxl15 Sufu Arl3 Sfxn2 Borcs7 Cnnm2 Nt5c2 Ina Pcgf6 Pdcd11 Atp5mk Calhm2 Sh3pxd2a Stn1 Slk Sfr1
Cfap43 Gsto1 Gsto2 ENSMUSG00000092966 Itprip Cfap58 Xpnpep1 Add3 ENSMUSG00000118369 Smndc1 ENSMUSG00000117768 4833407H14Rik Dusp5 Gm50394 Rbm20 Gm16299 Shoc2 Bbip1 Adra2a Gpam ENSMUSG00000118099 Zdhhc6 Vti1a Casp7 Dclre1a
Nhlrc2 ENSMUSG00000067063 Ccdc186 Ablim1 Fhip2a B230217O12Rik Trub1 Gfra1 Eno4 Shtn1 Pdzd8 Rab11fip2 ENSMUSG00000091378 ENSMUSG00000053117 Cacul1 ENSMUSG00000092655 Nanos1 Eif3a Dennd10 Prdx3 Grk5 Zfp950 Csf2ra Fam171a1 Rpp38
Dclre1c Suv39h2 Cdnf Msantd7 Hspa14 Gm13183 Fam107b ENSMUSG00000087355 Gm23691 Frmd4a Prpf18 Sephs1 Phyh Mcm10 Optn Camk1d Nudt5 Cdc123 Proser2 Echdc3 Usp6nl ENSMUSG00000118578 ENSMUSG00000085716 Gm13219 Gata3
Gm13261 ENSMUSG00000083900 Gm37520 Gm13293 Pfkfb3 Rbm17 ENSMUSG00000082727 Ankrd16 Fbh1 Itga8 Pter Vim St8sia6 Cacnb2 ENSMUSG00000075525 Arl5b Nsun6 Plxdc2 Nebl ENSMUSG00000086340 Mir7655 Mllt10 Dnajc1 Bmi1 4930426L09Rik
Pip4k2a 4930447M23Rik Msrb2 Otud1 Arhgap21 Gm13375 Enkur Thnsl1 Apbb1ip Pdss1 ENSMUSG00000069136 Acbd5 Yme1l1 Mastl Spopl Psd4 Cacna1b Ehmt1 Arrdc1 Zmynd19 Dph7 Pnpla7 Mrpl41 Gm24875 Nsmf
ENSMUSG00000092845 Nrarp Rnf208 Ndor1 Tmem203 Tprn Anapc2 Ssna1 Grin1 Man1b1 Uap1l1 Sapcd2 Entpd2 Npdc1 Abca2 Paxx C8g Fbxw5 Edf1 Rabl6 Tmem141 Bmyc Kcnt1 Camsap1 Nacc2
Lhx3 Qsox2 Dnlz ENSMUSG00000086779 Snapc4 Gm13563 Pmpca Entr1 Inpp5e Sec16a 0610009E02Rik Notch1 Agpat2 Dipk1b Snora17 Snhg7os Surf2 Surf1 Surf4 Stkld1 Rexo4 Cacfd1 Brd3os Brd3 Wdr5
Gm25541 Gm13421 Olfm1 Mrps2 Ralgds Tsc1 Ak8 Spaca9 Ddx31 Gtf3c4 Ttf1 Ntng2 6530402F18Rik Med27 ENSMUSG00000089597 Rapgef1 Coq4 Trub2 Odf2 Sptan1 Dync2i2 Pkn3 Zdhhc12 Zer1 Tbc1d13
Endog Lrrc8a ENSMUSG00000100747 Nup188 Dolk Dolpp1 Crat Ptpa Ier5l 1700001O22Rik Ntmt1 Asb6 Tor1a Gpr107 D330023K18Rik Ncs1 Ass1 Fubp3 Exosc2 Abl1 Gm13427 LOC139307843 Nup214 ENSMUSG00000050592 Prrc2b
Pomt1 ENSMUSG00000086216 Uck1 Golga2 Swi5 Dnm1 Ciz1 Ptges2 Slc25a25 Gm37169 Eeig1 Dpm2 St6galnac4 St6galnac6 Fpgs Cdk9 Mir2861 Mir3960 Tor2a Ttc16 Ptrh1 Stxbp1 Ralgps1 Zbtb43 Mvb12b
ENSMUSG00000086904 Pbx3 Mapkap1 Gapvd1 Hspa5 Rabepk Fbxw2 Psmd5 Phf19 Gm13448 Cntrl Rab14 Gsn Stom Ttll11 Morn5 Ndufa8 Mrrf Rbm18 Rc3h2 Rabgap1 Zbtb26 Zbtb6 Strbp Dennd1a
Lhx2 Gm25081 Nek6 ENSMUSG00000108210 Nr6a1 Olfml2a Gm13474 Rpl35 Arpc5l Golga1 Scai Ppp6c Qtman Zeb2 Zeb2os ENSMUSG00000098566 Gm13481 Acvr2a Epc2 Kif5c Mmadhc Gm13483 Rnd3 Nmi Rif1
Arl5a A430018G15Rik Cacnb4 Stam2 Nr4a2 Acvr1c Acvr1 Upp2 Pkp4 Tanc1 Wdsub1 Cd302 Rbms1 Tank Dpp4 Ifih1 Gca Grb14 Scn3a Scn2a Ttc21b Stk39 Cers6 Bbs5 Ppig
Phospho2 Cfap210 Klhl23 Ssb Mettl5 ENSMUSG00000085735 Erich2 Erich2os Tlk1 Dcaf17 Mettl8 Slc25a12 Hat1 Metap1d Dlx2 Itga6 Pdk1 Cdca7 Sp3os Sp3 Ola1 Scrn3 Cirsr Wipf1 Atp5mc3
Lnpk ENSMUSG00000087205 Hoxd11 Hoxd8 Haglr Mtx2 Gm13652 ENSMUSG00000100303 9430019J16Rik Hnrnpa3 Gm24574 Agps Rbm45 Osbpl6 Fkbp7 Plekha3 Sestd1 Cwc22 Ube2e3 Itga4 Itprid2 Nckap1 Dusp19 Nup35 Zc3h15
Itgav Fam171b Selenoh Clp1 Ypel4 Slc43a1 Ssrp1 Ptprj Fnbp4 Mtch2 Kbtbd4 Ndufs3 Celf1 Psmc3 Gm13778 Slc39a13 Ddb2 Cstpp1 Lrp4 Ckap5 Harbi1 Atg13 Ambra1 Dgkz ENSMUSG00000087018
Phf21a Cry2 Slc35c1 Prdm11 Trp53i11 Tspan18 Cd82 Alx4 Ext2 Alkbh3 Hsd17b12 Ttc17 2810002D19Rik Api5 Gm10801 Gm10800 Prr5l Commd9 Ldlrad3 Trim44 Fjx1 Cd44 Cat Gm13996 Abtb2
Lmo2 Fbxo3 4931422A03Rik Cd59b A930018P22Rik D430041D05Rik Hipk3 Tcp11l1 Depdc7 Qser1 Eif3m Rcn1 Pax6 Elp4 Immp1l Dnajc24 ENSMUSG00000074981 Arl14ep Kif18a Lin7c Ccdc34 Lpcat4 Nop10 Slc12a6 ENSMUSG00000096764
Emc4 Katnbl1 Emc7 Chrm5 Arhgap11a Zfp770 Cdin1 Gm13977 D330050G23Rik Spred1 Fam98b Rasgrp1 Fsip1 Gpr176 Eif2ak4 Srp14 Bub1b Pak6 Ankrd63 Inafm2 Disp2 Knstrn Bahd1 Ccdc32 Rpusd2
Knl1 Rad51 Rmdn3 Dnajc17 Zfyve19 Spint1 Vps18 Chac1 Oip5os1 Nusap1 Oip5 Ndufaf1 ENSMUSG00000081416 Rtf1 Ltk Rpap1 Mga Mapkbp1 Gm28042 ENSMUSG00000087458 Jmjd7 Ehd4 Tmem87a Ganc Capn3
Snap23 Haus2 Lrrc57 Cdan1 Ubr1 Tmem62 ENSMUSG00000105465 Ccndbp1 Mapda Lcmt2 Tubgcp4 Zscan29 Trp53bp1 Map1a Ppip5k1 Serf2 Hypk Serinc4 Wdr76 Mfap1a Golm2 Gm14019 Ctdspl2 Mageb3 Eif3j1
ENSMUSG00000104603 Spg11 B2m Sord Shf ENSMUSG00000081219 Gatm Spata5l1 Coxfa4l3 Slc30a4 Bloc1s6 Bloc1s6os Sqor Ctxn2 Fbn1 ENSMUSG00000053615 Cep152 Shc4 Eid1 Dtwd1 Fam227b Atp8b4 Usp8 Trpm7 Sppl2a
Ncaph Ciao1 Tmem127 Stard7 ENSMUSG00000103957 Dusp2 Adra2b Fahd2a Kcnip3 Gm52974 Zfp661 Mrps5 Nphp1 Mtln Bub1 Gm14009 Morrbid Anapc1 Mertk Tmem87b Zc3h8 Ttl ENSMUSG00000087151 Polr1b Chchd5
AI847159 Gm14029 Nop56 Vps16 Pced1a Ptpra Mrps26 4930473A02Rik Lzts3 Ddrgk1 Slc4a11 Dnaaf9 Atrn ENSMUSG00000085566 Adissp ENSMUSG00000087405 Cenpb Spef1 Cdc25b Ap5s1 Mavs Pank2 Rnf24 Smox Lamr1-ps1
Prnp Prn Prnd Rassf2 Slc23a2 Tmem230 Pcna ENSMUSG00000087377 Cds2 Gpcpd1 Gm22245 Chgb Crls1 Gm14104 Tmx4 Mkks Slx4ip Gm56450 Ism1 ENSMUSG00000085071 Tasp1 Ndufaf5 Esf1 Macrod2 Kif16b
Dstn Rrbp1 Snx5 Mgme1 Ovol2 ENSMUSG00000084837 Kat14 Pet117 Zfp133-ps Polr3f Dzank1 Rbbp9 Sec23b Smim26 Dtd1 Slc24a3 Naa20 Crnkl1 Cfap61 Insm1 Ralgapa2 Kiz Xrn2 6430503K07Rik Cd93
Nxt1 Gzf1 Napb Cstdc2 Zfp1001 3300002I08Rik Cst7 Apmap Entpd6 Pygb Nanp Nsfl1c Sdcbp2 Fam110a Slc52a3 Scrt2 Srxn1 Tbc1d20 Rbck1 Trib3 Sox12 6820408C15Rik Zcchc3 H13 Bcl2l1
Tpx2 Ttll9 Pdrg1 Xkr7 Tspyl3 Pofut1 Plagl2 Kif3b Nol4l ENSMUSG00000079001 Commd7 Dnmt3b ENSMUSG00000079000 Mapre1 Bpifb4 Cbfa2t2 1700003F12Rik Actl10 E2f1 Chmp4b Rpl5-ps2 Raly Eif2s2 Ahcy ENSMUSG00000109877
Itch Map1lc3a Pigu Mir695 Trp53inp2 Ncoa6 Ggt7 Trpc4ap Edem2 Mmp24 Mmp24os1 Eif6 Gm16098 Uqcc1 Ergic3 6430550D23Rik Spag4 Cpne1 Rbm12 Gm28036 Rbm39 Cnbd2 Scand1 Norad Epb41l1
Gm14224 Aar2 Dlgap4 Gm14169 4930405A21Rik Tgif2 5730471H19Rik Rab5if 5430405H02Rik Sla2 Ndrg3 Dsn1 Rpn2 Mroh8 Manbal Src Blcap Ctnnbl1 Tti1 Rprd1b Tgm2 Snhg17 Gm25129 Ralgapb Arhgap40
Actr5 Ppp1r16b Dhx35 Mafb Gm14221 Plcg1 Zhx3 Lpin3 Gm16751 Chd6 Gm45447 Srsf6 Ift52 Mybl2 Oser1 ENSMUSG00000099632 Ttpal Pkig Ada Tomm34 Stk4 Sdc4 Sys1 Gm14302 Gm20458
Dbndd2 Dnttip1 Wfdc3 Ube2c ENSMUSG00000086453 Tnnc2 Acot8 Zswim3 Zswim1 Ctsa Neurl2 Pltp Pcif1 Cd40 Slc35h1 Ocstamp Trp53rka Eya2 Zmynd8 Gm11461 Ncoa3 Gm11464 Sulf2 Gm14267 Prex1
Arfgef2 Cse1l Stau1 Ddx27 Znfx1 Zfas1 Gm25878 ENSMUSG00000098430 ENSMUSG00000083436 Kcnb1 1110018N20Rik ENSMUSG00000083661 B4galt5 Slc9a8 Rnf114 Spata2 Snai1 ENSMUSG00000085914 Gm20431 Peds1 Cebpb Gm14321 Ripor3 Gm14236 ENSMUSG00000092849
Pard6b Adnp Mocs3 Dpm1 ENSMUSG00000093752 Nfatc2 Atp9a Zfp64 Gm14250 Pfdn4 Gm16796 Cass4 Rtf2 LOC118568483 Rae1 Rbm38 Gm20490 Pmepa1 Pmepa1os Ankrd60 Vapb Npepl1 Nelfcd Ctsz Atp5f1e
Prelid3b Taf4 4921531C22Rik Lsm14b Psma7 Ss18l1 Hrh3 Osbpl2 Adrm1 Lama5 Cables2 Ogfr Dido1 Gid8 Slc17a9 Mir124a-3 ENSMUSG00000098051 Ythdf1 Arfgap1 Gmeb2 Rtel1 Zgpat Arfrp1 Lime1 Tpd52l2
Uckl1 Zfp512b Samd10 Prpf6 Tcea2 Rgs19 Polr3k Hey1 Mrps28 Tpd52 Zbtb10 ENSMUSG00000088004 Pag1 Fabp5 Impa1 Snx16 Lrrcc1 E2f5 Rbis Ca13 Ythdf3 Armc1 ENSMUSG00000082766 Crh Hps3
Hltf Tbl1xr1 Ect2 1700125G22Rik Tnfsf10 Fndc3b Tnik Eif5a2 1700112D23Rik Rpl22l1 ENSMUSG00000103827 ENSMUSG00000065361 ENSMUSG00000102505 Mynn Sec62 ENSMUSG00000097786 Phc3 Prkci Zmat3 Mfn1 Gnb4 Ndufb5 Mrpl47 ENSMUSG00000106584 Fxr1
Gm43077 Dnajc19 Atp11b Mccc1 Mccc1os Acad9 Anxa5 1810062G17Rik Mir7009 Exosc9 Bbs7 Bltp1 Il2 Gm12534 Afg2a Nudt6 Spry1 Gm42922 Gm5148 ENSMUSG00000106441 Ankrd50 1700017G19Rik Intu Hspa4l Plk4
Mfsd8 Abhd18 Gm2011 6430590A07Rik Pgrmc2 Jade1 ENSMUSG00000103843 D3Ertd751e Sclt1 Noct 4930577N17Rik Elf2 Ndufc1 5031434O11Rik Gm38200 ENSMUSG00000104166 Mgst2 Maml3 Gm37170 Gm30292 Gm20750 Cog6 Lhfpl6 Gm42901 Nhlrc3
Proser1 Ufm1 Supt20 Rfxap Spart Dclk1 Commd2 Rnf13 Pfn2 Serp1 Eif2a Siah2 4930593A02Rik Rpl13-ps6 Med12l Gm43570 ENSMUSG00000036381 Mbnl1 Plch1 Miso1 Slc33a1 Gmps Ssr3 ENSMUSG00000048916 Tiparp
4931440P22Rik Mir8120 Lekr1 Gm37776 Shox2 Rsrc1 Mlf1 Gfm1 Mfsd1 Schip1 1110032F04Rik Gm17641 Ift80 Smc4 Trim59 Ppm1l Nmd3 Serpini1 Pdcd10 Golim4 Gm37256 Rapgef2 6430573P05Rik Fnip2 4930589L23Rik
Ppid Plrg1 Gm26771 Mnd1 Trim2 Fhdc1 ENSMUSG00000074513 Fbxw7 Gm42812 Gatb ENSMUSG00000085527 Glt28d2 Gm37240 ENSMUSG00000106508 Rps3a1 Gm37933 Lrba Cd1d2 Fcrl1 Etv3l Arhgef11 ENSMUSG00000093230 Pear1 Ntrk1 Sh2d2a
Hdgf Mrpl24 Mettl25b Isg20l2 Naxe Iqgap3 Mef2d 1700113A16Rik Cct3 Tsacc Glmp Pmf1 Slc25a44 Lmna Gm37584 Mex3a Arhgef2 ENSMUSG00000093390 Khdc4 Gm43714 Rit1 Syt11 ENSMUSG00000078684 1500004A13Rik Gon4l
Msto1 Ash1l Dap3 Fdps Hcn3 Clk2 Scamp3 Entrep3 ENSMUSG00000086718 Gba1 Mtx1 Thbs3 Mir92b Krtcap2 Dpm3 Efna1 Efna4 ENSMUSG00000097004 Adam15 Zbtb7b Gm15417 Flad1 Cks1b Shc1 Pbxip1
Adar Chrnb2 Ube2q1 4632404H12Rik Gm55835 Il6ra Gm42809 Atp8b2 Hax1 Gm19710 Ltap1 Ubap2l Tpm3 Rab13 Rps27 Jtb Slc39a1 Crtc2 Dennd4b Gatad2b Ints3 Gm16048 Ilf2 Snapin Chtop
S100a13 S100a1 S100a10 Them4 Tdrkh ENSMUSG00000097515 Gm42463 Snx27 Cgn Pogz Psmb4 Pi4kb Psmd4 Pip5k1a Lysmd1 Scnm1 Tnfaip8l2 Sema6c Gabpb2 Gm16740 Cdc42se1 Mllt11 Prune1 Setdb1 Gm37500
Arnt Ensa ENSMUSG00000106383 Mcl1 Ecm1 Rprd2 Prpf3 Gm26594 Ciart Anp32e Plekho1 Vps45 Gm43554 Otud7b Mtmr11 Sv2a Bola1 H2ac21 Gm15444 H2bc21 H2ac20 ENSMUSG00000106431 H4c14 Gm38227 Gm42743
H3c13 Gm20628 H2bc18 ENSMUSG00000097299 ENSMUSG00000097539 ENSMUSG00000064796 Terc ENSMUSG00000094812 Txnip Polr3gl Rbm8a 6330549D23Rik Pex11b Gm42957 Nudt17 Gphr Gja5 Acp6 Chd1l Gm43075 Prkab2 Pde4dip Sec22b Gm15999 Notch2
Phgdh Wars2 Gdap2 Wdr3 Gm43121 Ttf2 ENSMUSG00000083546 Atp1a1 Slc22a15 Sike1 Dennd2c Bcas2 Trim33 ENSMUSG00000088016 Magi3 Lrig2 ENSMUSG00000105659 Slc16a1 Gm24223 Tafa3 St7l Capza1 Wnt2b Kcnd3 Kcnd3os
Inka2 Rap1a ENSMUSG00000104835 Cimap3 ENSMUSG00000106093 Dennd2d 2010016I18Rik Lrif1 AI504432 ENSMUSG00000050179 Lamtor5 Kcnc4 Ahcyl1 Csf1 Gstm5 4933431E20Rik Gstm4 Ampd2 Gm12500 Gnai3 Amigo1 Sort1 Gm12523 Celsr2 Sars1
Cfap276 Elapor1 ENSMUSG00000088185 Gm43435 Taf13 Wdr47 Clcc1 Gpsm2 Stxbp3 Prmt6 ENSMUSG00000105509 Dph5 A930005H10Rik Extl2 Slc30a7 Gm26358 Rtca Sass6 Trmt13 Slc72a1 Agl Ptbp2 Rwdd3 Tlcd4 Alg14
Cnn3 F3 Gm43823 Arhgap29 Dnttip2 ENSMUSG00000057359 Mir760 ENSMUSG00000105057 Pde5a Arln 4933405D12Rik Usp53 Sec24d Mettl14 Snora24 ENSMUSG00000104960 Camk2d Ank2 Larp7 Zgrf1 Neurog2 Alpk1 Tifa Fam241a Elovl6
Gm35986 Egf Pla2g12a Casp6 Mcub Sec24b Ostc Rpl34 Gm42997 Gm43522 ENSMUSG00000104579 Lef1 Lef1os1 Hadh Cyp2u1 ENSMUSG00000097761 Papss1 Aimp1 Tbck Ints12 Gstcd Ppa2 Gm43254 Gm23011 Mir1895
ENSMUSG00000097911 Cenpe Cisd2 Ube2d3 4930539J05Rik Manba Slc39a8 Dapp1 Gm19708 Trmt10a Mttp Metap1 Eif4e Mir1956 Tspan5 Stpg2 Pdlim5 Gbp5 Gm43802 Gbp3 Gbp2 Kyat3 Pkn2 9530052C20Rik Gm43646
4930519L02Rik Lmo4 Selenof Hs2st1 Sh3glb1 Odf2l Znhit6 2410004B18Rik Syde2 Dnai3 Ssx2ip Ctbs Spata1 Gng5 ENSMUSG00000048652 Prkacb ENSMUSG00000105797 ENSMUSG00000105698 Dnajb4 Fubp1 Miga1 Usp33 Zzz3 Pigk Gm40182
St6galnac3 Rabggtb ENSMUSG00000065463 Gm43400 Acadm Zranb2 ENSMUSG00000105834 Ptger3 1810013D15Rik Cth Ankrd13c Srsf11 Lrrc40 Gm43362 Depdc1a Tmem68 Tgs1 Plag1 Chchd7 Fam110b Ubxn2b Sdcbp Tox Rab2a Chd7
Gm12920 Cfap418 ENSMUSG00000106355 Ndufaf6 Trp53inp1 Ccne2 Ints8 Dpy19l4 Gm11822 Virma Gem Pdp1 1700123M08Rik Tmem67 Rbm12b2 Cibar1 Otud6b Pip4p2 Tmem64 Nbn Rmdn1 Ggh Ccnc Usp45 Pnisr
Fbxl4 Mms22l Ufl1 Manea Map3k7 Bach2 ENSMUSG00000087049 Casp8ap2 Lyrm2 Ankrd6 Rragd Ube2j1 4933421O10Rik Pm20d2 Srsf12 Pnrc1 Akirin2 Slc35a1 Smim8 Zfp292 Mob3b Rigi Tzmp1 Topors Dnaja1
Mir207 Smu1 B4galt1 Bag1 Chmp5 Nfx1 Gm25637 Aqp3 Nol6 Ube2r2 Ubap2 Dcaf12 Ubap1 Kif24 Nudt2 Enho Gm12406 Cntfr Rpp25l Dctn3 Arid3c Ccl27a Phf24 Dnajb5 Pigo
Unc13b Atp8b5 Rusc2 Tesk1 Sit1 Ccdc107 Rmrp ENSMUSG00000087142 Tpm2 Gba2 Rgp1 Hint2 Fam221b Tmem8b Reck Glipr2 Ccin Clta Gne Rnf38 Grhpr Fbxo10 Tomm5 Frmpd1 Trmt10b
Exosc3 Dcaf10 Shb Aldh1b1 Tdrd7 Ncbp1 Tstd2 Xpa Foxe1 ENSMUSG00000087383 Trmo Hemgn Anp32b Nans Trim14 Gm16731 Coro2a Tbc1d2 Galnt12 Tgfbr1 Alg2 Sec61b Nr4a3 Stx17 Erp44
Invs Tex10 Zfp189 Mrpl50 Rnf20 Smc2 Smc2os Nipsnap3b Abca1 Slc44a1 Fsd1l Gm23745 Klf4 Elp1 Abitram Ctnnal1 Tmem245 Epb41l4b ENSMUSG00000085654 Pakap Txn1 Ecpas Zkscan16 Dnajc25 ENSMUSG00000092345
Gng10 Gm12594 Ugcg Susd1 Ptbp3 ENSMUSG00000046145 Hsdl2 E130308A19Rik Inip Snx30 Slc31a2 Slc31a1 Fkbp15 Prpf4 Cdc26 Wdr31 Bspry Hdhd3 Pole3 4933430I17Rik Rgs3 Gm11209 Col27a1 Akna Atp6v1g1
Tmem268 Tex48 Tnfsf8 Cdk5rap2 Megf9 Tle1 C630043F03Rik Kdm4c ENSMUSG00000085482 Dmac1 Zdhhc21 Snapc3 Ccdc171 Rraga Haus6 Dennd4c Rps6 Mllt3 Gm12631 Focad Klhl9 Gm26566 ENSMUSG00000054351 Gm49890 Gm49891
Mtap Cdkn2a Cdkn2b Tusc1 Caap1 Plaa Jun Fggy ENSMUSG00000085710 Nfia 0610025J13Rik Tm2d1 ENSMUSG00000088548 Usp1 Dock7 Atg4c Alg6 Pgm1 Ror1 Raver2 Jak1 Gm57839 0610043K17Rik Ak4 Leprot
Pde4b Dynlt5 Mier1 Dnai4 Slc35d1 Oma1 Plpp3 Gm37253 Dhcr24 Cimap2 Ttc4 Acot11 Ssbp3 Cyb5rl Mrpl37 Lrrc42 Ift25 Ndc1 Glis1 ENSMUSG00000092723 Magoh Czib Cpt2 Zyg11a Zyg11b
Coa7 Tut4 Orc1 Prpf38a Cc2d1b Gm12743 Zfyve9 Txndc12 Btf3l4 Kti12 Nrdc Osbpl9 Eps15 Rnf11 Cdkn2c Dmrta2 ENSMUSG00000085256 Bend5 Spata6 Cmpk1 Tal1 Pdzk1ip1 Efcab14 Atpaf1 Mknk1
Dmbx1 Nsun4 Rad54l Lurap1 ENSMUSG00000082592 Mast2 Tmem69 Gpbp1l1 Ccdc17 C530005A16Rik Akr1a1 Tesk2 Hpdl ENSMUSG00000086417 Zswim5 Urod Hectd3 Eif2b3 Dynlt4 Btbd19 Plk3 Kif2c ENSMUSG00000095676 ENSMUSG00000094405 ENSMUSG00000096280
Tmem53 Armh1 Eri3 Dmap1 Slc6a9 Gm17114 Atp6v0b Dph2 St3gal3 Ptprf Hyi Cdc20 Tmem125 Slc2a1 Zfp691 Svbp Gm12898 P3h1 AU022252 Ybx1 Gm37817 Ppih Ccdc30 Ppcs Zmynd12
Rimkla Hivep3 Foxo6 Scmh1 Ctps1 Cited4 Nfyc Exo5 Zfp69 Smap2 Zmpste24 Rlf Ppt1 Mycl Trit1 Hpcal4 Heyl Pabpc4 Macf1 Ndufs5 Akirin1 Mycbp Rragc Gm12905 Pou3f1
ENSMUSG00000098760 Sf3a3 Inpp5b Mtf1 Yrdc 1110065P20Rik Maneal Cdca8 Airim Gnl2 Dnali1 Snip1 Zc3h12a Oscp1 Lsm10 Stk40 Gm12946 Mnmip1 Map7d1 Trappc3 Adprs Ago1 AU040320 Ncdn Zmym4
Sfpq Zmym6 Tmem35b Dlgap3 Smim12 Rbbp4 Zbtb8os Ccdc28b Khdrbs1 Gm23845 Nkain1 Ptpru Mecr Srsf4 Epb41 ENSMUSG00000084869 ENSMUSG00000077323 Gm28872 Taf12 Rab42 Snora16a Snhg12 ENSMUSG00000105911 Trnau1ap Snora73a
Snhg3 Phactr4 Med18 Atp5if1 Gm12999 Dnajc8 Rpa2 ENSMUSG00000087911 Ahdc1 Wasf2 Map3k6 Tmem222 Slc9a1 Mir5122 Trnp1 Gpatch3 Gpn2 Zdhhc18 Pigv Arid1a Rps6ka1 Hmgn2 Dhdds Crybg2 Sh3bgrl3
Zfp593 Pdik1l Pafah2 Stmn1 ENSMUSG00000092812 Paqr7 Aunip Mtfr1l Man1c1 Ldlrap1 Tmem50a Rsrp1 Syf2 Clic4 Srrm1 Rcan3 Nipal3 Srsf10 Fuca1 Hmgcl Pithd1 ENSMUSG00000059291 E2f2 Asap3 Zfp46
Hnrnpr ENSMUSG00000066178 Luzp1 Ephb2 Zbtb40 ENSMUSG00000085833 ENSMUSG00000101493 Hspg2 Usp48 Alpl Ece1 Eif4g3 Hp1bp3 Sh2d5 Kif17 Ddost Mul1 Camk2n1 Pla2g2e Otud3 Tmco4 Htr6 ENSMUSG00000110296 Micos10 Capzb
Akr7a5 Slc66a1 Iffo2 Aldh4a1 ENSMUSG00000086159 Rcc2 Atp13a2 Crocc Szrd1 Fbxo42 Cplane2 Gm13055 Epha2 Hspb7 Zbtb17 Spen Plekhm2 Ddi2 Dnajc16 Casp9 Efhd2 Gm29367 Gm13059 Fhad1 Tmem51
Tmem51os1 Mir7021 Dhrs3 Vps13d Tnfrsf1b 2510039O18Rik Mthfr Clcn6 Fbxo44 Fbxo2 Exosc10 Cenps Lzic Nmnat1 Spsb1 Gm53001 Errfi1 1700045H11Rik Park7 Dnajc11 Thap3 Klhl21 Gm9768 Zbtb48 Nol9
Tas1r1 Plekhg5 Tnfrsf25 Espn Acot7 Icmt Rpl22 Gm13645 Kcnab2 A430005L14Rik Wrap73 Tprg1l Ttc34 Tnfrsf14 Pex10 Ski Faap20 Cfap74 Gnb1 Nadk Cdk11b Gm16023 Mib2 Ssu72 Tmem240
1500002C15Rik Atad3a Atad3aos Vwa1 Ccnl2 Aurkaip1 Mxra8os Dvl1 Ints11 Cptp Acap3 Pusl1 Sdf4 B3galt6 Gm16008 AW011738 Plekhn1 Noc2l Fam133b Gm43017 Gatad1 Krit1 Ankib1 Akap9 Cldn12
Gtpbp10 Dbf4 Slc25a40 Rundc3b Abcb1b Gm5106 Abcb4 Crot ENSMUSG00000099209 Gm37153 Tmem243 Dmtf1 Elapor2 Gm15734 Gm29254 Rsbn1l Fgl2 Armc10 Fbxl13 Napepld Psmc2 Dnajc2 Orc5 6030443J06Rik ENSMUSG00000106269
ENSMUSG00000088359 Gm43566 Pus7 Rint1 Tomm7 Snhg26 Hycc1 ENSMUSG00000086769 Slc4a2 Fastk Agap3 ENSMUSG00000104190 Abcf2 Chpf2 Smarcd3 Rheb Prkag2os1 Prkag2 2900005J15Rik Galnt11 ENSMUSG00000054116 Kmt2c 1700096K18Rik Xrcc2 Actr3b
Paxip1 Insig1 Gm26608 Rbm33 Rnf32 Lmbr1 ENSMUSG00000097561 Nom1 Ube3c Dnajb6 ENSMUSG00000053121 Tyms Garem2 3110082J24Rik Hadha Hadhb Selenoi Slc35f6 Mir5625 Cenpa Dpysl5 Tmem214 Ost4 Khk Cgref1
Abhd1 Preb Slc5a6 Atraid Cad Gm9924 Mpv17 ENSMUSG00000101678 Gtf3c2 Eif2b4 Snx17 Ppm1g Nrbp1 Gm9970 Ift172 Zfp512 ENSMUSG00000106950 Gpn1 ENSMUSG00000107142 Mrpl33 Rbks Babam2 Gm10463 Fosl2 Ppp1cb
Gm43312 Gm43852 Prr14l Depdc5 Ywhah ENSMUSG00000081618 Ctbp1 Maea Uvssa Fam53a ENSMUSG00000097271 Slbp ENSMUSG00000106834 Fgfr3 Nsd2 Nicol1 Zfyve28 Cfap99 Rnf4 Fam193a Sh3bp2 Add1 Mir7036b Slc75a1 Nop14
Grk4 Htt 4930478P22Rik Trmt44 Acox3 Ablim2 Afap1 Sorcs2 Grpel1 2210406O10Rik Tada2b Cfap184 D5Ertd579e Bloc1s4 Gm43701 Mrfap1 Man2b2 Stx18 Nsg1 Zbtb49 Lyar Tmem128 Slc2a9 Wdr1 Bod1l
Cpeb2 Gm43020 Fbxl5 Gm43182 Gm42555 Bst1 Gm42982 Tapt1 Gm42984 Qdpr Lap3 Fam184b 9630001P10Rik Ncapg 1600023N17Rik Lcorl ENSMUSG00000105459 ENSMUSG00000029089 Gm43176 Dhx15 9230114K14Rik 8030423F21Rik Sepsecs Pi4k2b Zcchc4
Anapc4 Smim20 Tbc1d19 Arap2 Rell1 5830416I19Rik Pgm2 Tbc1d1 C030018K13Rik Gm43837 Klf3 ENSMUSG00000097640 ENSMUSG00000106205 Fam114a1 Mir574 Tmem156 Klhl5 Wdr19 Rfc1 Ugdh Smim14 Gm43552 ENSMUSG00000107195 Ube2k N4bp2
ENSMUSG00000106978 Gm42646 Gm43323 Rbm47 Gm26725 Gm43790 Apbb2 Uchl1 Uchl1os Tmem33 Gm40314 Slc30a9 Bend4 ENSMUSG00000097840 ENSMUSG00000106832 Shisa3 ENSMUSG00000106947 Guf1 ENSMUSG00000107291 Commd8 Nfxl1 Gm43717 Tec Slain2 ENSMUSG00000052154
Fryl Ociad1 Ociad2 Cwh43 Dcun1d4 Lrrc66 Sgcb Gm43799 Spata18 Usp46 Snora26 Dancr Gm43416 Scfd2 Fip1l1 Chic2 ENSMUSG00000107061 Kdr Tmem165 Clock Gm7467 Exoc1 Cep135 Aasdh Srp72
Spmap2l Rest Igfbp7 Cenpc1 ENSMUSG00000106282 Utp3 Rufy3 Grsf1 Dck Ankrd17 Mthfd2l Areg Gm19619 Rchy1 Thap6 Cdkl2 Uso1 Naaa Sdad1 Cxcl10 Nup54 Scarb2 2010109A12Rik Ccni Ccng2
Cnot6l Gm42602 Gm42601 Paqr3 Antxr2 Gm42759 Prdm8 ENSMUSG00000045238 Fgf5 Cfap299 ENSMUSG00000089809 Vamp9 Gm17092 Hnrnpd Enoph1 Hnrnpdl Sec31a 5430416N02Rik ENSMUSG00000098711 ENSMUSG00000098793 Gm42690 Lin54 Cops4 ENSMUSG00000087786 Coq2
Mrps18c Helq Gm43511 Gpat3 ENSMUSG00000087611 Ptpn13 1700016H13Rik Aff1 Klhl8 Spp1 Gm42793 ENSMUSG00000106438 Lrrc8b Lrrc8d Zfp326 ENSMUSG00000099061 Gm29464 Zfp644 Gm28039 Hfm1 Cdc7 Tgfbr3 Ephx4 Gm42902 Btbd8
Glmn Rpap2 Gm26692 ENSMUSG00000105421 4930428O21Rik Gfi1 ENSMUSG00000090030 Gm43592 Rpl5 Dipk1a Mtf2 Pigg Gm43081 ENSMUSG00000072769 Atp5me ENSMUSG00000118523 Tmem175 Gak Dgkq Idua Fgfrl1 Gm15446 Gm35315 Gtpbp6 Zfp605
Chfr Golga3 ENSMUSG00000086247 Ankle2 ENSMUSG00000104970 Pgam5 Pole Pxmp2 Lrcol1 Fbrsl1 Gm42596 Galnt9 Ddx51 Noc4l Ep400 Gm15559 Pus1 Ulk1 Chek2 Hscb Ttc28 Pitpnb ENSMUSG00000099219 Gm27680 Tpst2
Tfip11 1700069L16Rik Ficd Sart3 Iscu Gm17122 Coro1c Ssh1 Usp30 Ung Myo1h Mmab Mvk Fam222a Gltp Tchp Ankrd13a 4930515G01Rik Gm57857 Gm9936 Oasl2 2210016L21Rik Acads Unc119b Mlec
Cabp1 Pop5 Rnf10 Coq5 Dynll1 ENSMUSG00000086368 Srsf9 Triap1 Gatc Cox6a1 ENSMUSG00000107288 Gm13832 ENSMUSG00000094377 ENSMUSG00000096243 ENSMUSG00000081282 Pxn Gcn1 Rab35 1110006O24Rik Cit ENSMUSG00000090728 Gm43637 Pebp1 Wsb2 Rfc5
ENSMUSG00000086075 Fbxo21 ENSMUSG00000088085 Tesc Gm42545 Fbxw8 Rbm19 Plbd2 Slc8b1 Drc10 Tpcn1 Rasal1 Gm15749 Dtx1 Oas3 Gm43069 Oas1c Oas1b Oas1a Ptpn11 Hectd4 Trafd1 Gm42020 Naa25 Tmem116
Erp29 Mapkapk5 Adam1a Gm42878 Aldh2 Gm42879 Acad12 Acad10 Brap Sh2b3 Pheta1 ENSMUSG00000104719 Cux2 Pptc7 Vps29 Rad9b Fam216a Gpn3 Anapc7 Atp2a2 Ift81 P2rx4 Camkk2 Gm43684 Anapc5
Rnf34 Kdm2b A930024E05Rik Orai1 ENSMUSG00000106555 Gm43412 Tmem120b Rhof Gm38102 Bcl7a ENSMUSG00000087336 Mlxip Gm15747 Il31 Gm15751 Diablo Vps33a Clip1 Gm43797 Gm42651 Kntc1 Rsrc2 Denr Ccdc62 Hip1r
Gm43661 Ogfod2 ENSMUSG00000085433 Pitpnm2 Mphosph9 Mtrfr Cdk2ap1 Sbno1 ENSMUSG00000099144 Kmt5a Ddx55 Gtf2h3 Eif2b1 Atp6v0a2 Ccdc92 Zfp664 Scarb1 Ubc Gm10382 Dhx37 Gm43752 Bri3bp Stx2 Ran Sfswap
ENSMUSG00000104873 Mmp17 Mrps17 Nipsnap2 Psph Cct6a Sumf2 Chchd2l2 Vkorc1l1 Gusb Asl Crcp Tpst1 Kctd7 Rabgef1 Tmem248 Gm6598 Sbds Tyw1 Castor2 Gm15627 Rcc1l B230377A18Rik Gtf2ird2 Gtf2ird1
Gm42882 Gm42885 Mir7228 Rfc2 Eif4h ENSMUSG00000072573 Tmem270 Mettl27 9030607J07Rik Wbscr25 Stx1a Bud23 Dnajc30 Vps37d Baz1b ENSMUSG00000080473 Fzd9 Pom121 Hip1 Tmem120a Styxl1 Mdh2 Ywhag Ssc4d Dtx2
Rasa4 Polr2j Orai2 Prkrip1 Sh2b2 Cux1 Plod3 Znhit1 Vgf Ap1s1 Srrt Pop7 9130604C24Rik ENSMUSG00000106237 ENSMUSG00000090873 Mospd3 ENSMUSG00000105408 ENSMUSG00000029720 Fbxo24 Lrch4 Nyap1 Ppp1r35 Zcwpw1 Pilrb2 Gm43495
Zkscan1 Zscan21 Zfp113 Ap4m1 Mcm7 Cnpy4 Taf6 Trappc14 6330418K02Rik Gpc2 Stag3 Gm43720 Zfp157 Zfp68 Gm42815 A430033K04Rik Dnaaf5 ENSMUSG00000086873 Sun1 ENSMUSG00000106127 Get4 Adap1 Cox19 Gpr146 Chlsn
Zfand2a Gm42424 Micall2 Ints1 Mafk Mad1l1 Mrm2 Nudt1 Snx8 Eif3b Chst12 Lfng Gm43703 Amz1 Card11 Sdk1 Foxk1 Ap5z1 Radil Wipi2 Slc29a4 Fbxl18 Actb Rnf216 Spdye4b
Rbak Zfp12 Zfp316 BC030343 Ints15 Gm42501 Zdhhc4 ENSMUSG00000089889 Gm43397 Kdelr2 Gm20635 Daglb Rac1 Fam220a Smim10l3 Cyth3 Usp42 ENSMUSG00000097287 Aimp2 ENSMUSG00000079109 Lmtk2 Tecpr1 Gm43267 Smurf1 Arpc1a
Arpc1b Ptcd1 Cpsf4 Atp5mf Zkscan14 Zfp655 Rnf6 Cdk8 4930573C15Rik Usp12 ENSMUSG00000104845 Rpl21 Rasl11a Gtf3a Mtif3 Flt3 Gm26597 D5Ertd605e Pan3 Pomp Slc46a3 Mtus2 Gm15721 Slc7a1 Ubl3
ENSMUSG00000106899 ENSMUSG00000107098 ENSMUSG00000087647 Katnal1 8430423G03Rik Gm15408 Hmgb1 ENSMUSG00000107271 Gm20488 ENSMUSG00000106674 B3glct Brca2 N4bp2l1 N4bp2l2 Stard13 ENSMUSG00000097321 Rfc3 Vps50 Bet1 Casd1 Sgce Peg10 Pon2 Sem1 Sdhaf3
